# Lymphoma Mantle-Cell

Organism: Homo sapiens
Source: miEAA, miRWalk Diseases mature

microRNAs (7):
hsa-miR-29a-3p hsa-miR-29c-3p hsa-miR-15a-5p hsa-miR-181a-5p hsa-miR-17-5p hsa-miR-20a-5p hsa-miR-29b-3p
